Organism: Homo sapiens
Source: Harmonizome dataset Pathway Commons Protein-Protein Interactions
Set type: interacting protein
Association: protein-protein associations from low-throughput or high-throughput protein-protein interaction data
Measurement: association by data aggregation

Genes (91):
A1BG, A2M, AHSG, ALB, AMBP, APCS, APOA1, APOA2, APOA4, APOC1, APOC2, APOC3, APOE, APOM, ASPM, C1QA, C1QB, C1QC, C1R, C2, C3, C4A, C4B, C4BPA, C4BPB,
C6, C9, CD5L, CFB, CFH, CLU, COL6A6, CP, CRP, DNA2, DUOX1, EPYC, F2, FGA, FGB, FGG, FN1, GC, GCC2, HNF1A, HNF4A, HP, HPR, HRG, IGFALS,
IGHG1, IGHG2, IGHG3, IGHG4, IGKC, IGKV1-5, IGKV4-1, IGLC1, IGLC2, IGLC3, IGLC6, IGLL5, ITIH1, ITIH2, ITIH4, KIAA0753, KIRREL1, KLC1, KNG1, LBP, LUM, ONECUT1, OPTN, ORM2, PLG,
PON1, PON3, PROS1, PTX3, SAA2, SAA4, SERPINA1, SERPIND1, SERPING1, SHBG, SPTLC2, TRIM33, TTR, UBE2L3, VKORC1, VTN

Gene set: C1S
complement component 1, s subcomponent. This gene encodes a serine protease, which is a major constituent of the human complement subcomponent C1. C1s associates with two other complement components C1r and C1q in order to yield the first component of the serum complement system. Defects in this gene are the cause of selective C1s deficiency. [provided by RefSeq, Mar 2009] (NCBI Entrez Gene Database, 716)
Link: http://www.ncbi.nlm.nih.gov/gene/716
